# GCGGCGG

Organism: Homo sapiens
Source: miEAA, miRBase Seed family mature

microRNAs (2):
- hsa-miR-3960
- hsa-miR-8072
